GO Biological Process Annotations 2025
Organism: Homo sapiens
Source: Harmonizome
curated annotations of genes with biological processes

ATP export: ANKH, CALHM1, CALHM2, CD47, CR1, SLC17A9
maltose catabolic process: MGAM
CDP biosynthetic process: AK9, CMPK1
  The chemical reactions and pathways resulting in the formation of CDP, cytidine (5'-)diphosphate. (Gene Ontology, GO_0046705)
regulation of Wnt protein secretion: OPRM1, PTPN23, WLS
  Any process that modulates the frequency, rate or extent of the controlled release of a Wnt protein from a cell. (Gene Ontology, GO_0061356)
mesodermal cell fate commitment: EYA2, HOXA11, KLF4, PAX2, SIX2, TRIM15
  The cell differentiation process that results in commitment of a cell to become part of the mesoderm. (Gene Ontology, GO_0001710)
polyamine catabolic process: PAOX, SMOX
  The chemical reactions and pathways resulting in the breakdown of polyamines, any organic compound containing two or more amino groups. (Gene Ontology, GO_0006598)
positive regulation of leukocyte mediated immunity: CLEC7A, KIT, NANOS2, PLCG2, SCIMP
  Any process that activates or increases the frequency, rate, or extent of leukocyte mediated immunity. (Gene Ontology, GO_0002705)
intestinal hexose absorption: SLC2A5, SLC5A1
detection of nodal flow: PKD1L1, PRKD2
  The series of events by which an endogenous stimulus is received by a cilium on a cell and converted to a molecular signal contributing to left/right asymmetry. (Gene Ontology, GO_0003127)
N-terminal peptidyl-glycine N-myristoylation: NMT1, NMT2
  The myristoylation of the N-terminal glycine of proteins to form the derivative N-myristoyl-glycine. (Gene Ontology, GO_0018008)
postsynapse to nucleus signaling pathway: KPNA1, PRR7, RELA
tricarboxylic acid transport: SFXN5, SLC13A3, SLC13A5
  The directed movement of tricarboxylic acids into, out of or within a cell, or between cells, by means of some agent such as a transporter or pore. (Gene Ontology, GO_0006842)
regulation of metanephric glomerulus development: PAX2, RET
  Any process that modulates the rate, frequency or extent of metanephric glomerulus development, the progression of the metanephric glomerulus over time from its initial formation until its mature state. The metanephric glomerulus is a capillary tuft surrounded by Bowman's capsule in nephrons of the vertebrate kidney, or metanephros. (Gene Ontology, GO_0072298)
UMP biosynthetic process: ACOD1, UCK1, UCK2, UMPS
  The chemical reactions and pathways resulting in the formation of UMP, uridine monophosphate. (Gene Ontology, GO_0006222)
vitamin A import into cell: STRA6
excitatory synapse pruning: TREM2
Golgi vesicle fusion to target membrane: NKD2, RAB8A
  The joining of the lipid bilayer membrane around a Golgi transport vesicle to the target lipid bilayer membrane. (Gene Ontology, GO_0048210)
negative regulation of embryonic development: RPS6KA6, SFRP2
  Any process that stops, prevents, or reduces the frequency, rate or extent of embryonic development. (Gene Ontology, GO_0045992)
maintenance of mitotic sister chromatid cohesion: DSCC1, MAU2, NIPBL, RB1
  The process in which the association between sister chromatids of a replicated chromosome is maintained as chromosomes condense, attach to the spindle in a bipolar orientation, and congress to the metaphase plate during a mitotic cell cycle. (Gene Ontology, GO_0034088)
tRNA wobble base 5-methoxycarbonylmethyl-2-thiouridinylation: DPH3, ELP3, KDELR2
glycine biosynthetic process: AGXT, AGXT2, SHMT1, SHMT2
  The chemical reactions and pathways resulting in the formation of glycine, aminoethanoic acid. (Gene Ontology, GO_0006545)
alanyl-tRNA aminoacylation: AARS1, AARS2
  The process of coupling alanine to alanyl-tRNA, catalyzed by alanyl-tRNA synthetase. In tRNA aminoacylation, the amino acid is first activated by linkage to AMP and then transferred to either the 2'- or the 3'-hydroxyl group of the 3'-adenosine residue of the tRNA. (Gene Ontology, GO_0006419)
pyridoxine biosynthetic process: PSAT1
  The chemical reactions and pathways resulting in the formation of pyridoxine, 2-methyl-3-hydroxy-4,5-bis(hydroxymethyl)pyridine, one of the vitamin B6 compounds. (Gene Ontology, GO_0008615)
oncostatin-M-mediated signaling pathway: CCM2, IL6ST, LIFR, OSMR
  A series of molecular signals initiated by the binding of oncostatin-M (OSM) to a receptor on the surface of a cell, and ending with regulation of a downstream cellular process, e.g. transcription. OSM can signal via at least two different receptors (a specific receptor and a LIF receptor) to activate different downstream signal transduction pathways. (Gene Ontology, GO_0038165)
interleukin-13-mediated signaling pathway: CD300LF, IL13, IL13RA2
  A series of molecular signals initiated by the binding of interleukin-13 to a receptor on the surface of a cell, and ending with regulation of a downstream cellular process, e.g. transcription. (Gene Ontology, GO_0035772)
DNA recombinase assembly: HID1, RAD51, RAD51C
  The aggregation, arrangement and bonding together of strand exchange proteins (recombinases) into higher order oligomers on single-stranded DNA. (Gene Ontology, GO_0000730)
ERBB4 signaling pathway: BTC, ERBB4, EREG, NRG1, NRG2, NRG3
positive regulation of axon regeneration: CNTF, GRN, PTN, SCARF1
  Any process that activates, maintains or increases the rate of axon regeneration. (Gene Ontology, GO_0048680)
regulation of rDNA heterochromatin formation: MACROH2A1, PHF2, PHF8
response to linoleic acid: CD36
  Any process that results in a change in state or activity of a cell or an organism (in terms of movement, secretion, enzyme production, gene expression, etc.) as a result of a linoleic acid stimulus. (Gene Ontology, GO_0070543)
